Organism: Homo sapiens
Source: CellMarker 2.0
Tissue: Airway
Condition: normal

Marker genes (2):
- ITGA2B (integrin subunit alpha 2b): experiment (PMID 33765436)
- PF4 (platelet factor 4): experiment (PMID 33765436)

Cell type: Platelet, Airway
Cell Ontology: CL:0000233
Papers: Longitudinal profiling of respiratory and systemic immune responses reveals myeloid cell-driven lung inflammation in severe COVID-19. Immunity 2021 (PMID 33765436)
